Relations of Homo sapiens HNRNPCL1 in curated interaction databases, through Pathway Commons

HNRNPCL1 interacts with AQR (BioGRID) [PMID 33961781]; ARHGAP45 (BioGRID) [PMID 35831314]; ARIH2 (BioGRID) [PMID 31253590]; ASF1A (BioGRID) [PMID 34079125]; ATF1 (BioGRID) [PMID 29884807]; BCLAF1 (BioGRID) [PMID 33961781]; BLK (IntAct/BioGRID) [PMID 31980649]; BMI1 (IntAct) [PMID 34316702]; BPIFA1 (BioGRID) [PMID 33961781]; BUB1 (IntAct/BioGRID) [PMID 28514442]; C20orf202 (IntAct/BioGRID) [PMID 32296183]; CAND1 (IntAct/BioGRID) [PMID 21145461]; CASC3 (BioGRID) [PMID 33961781]; CCDC12 (BioGRID) [PMID 33961781]; CCNH (BioGRID) [PMID 33961781]; CDC40 (BioGRID) [PMID 33961781]; CEP135 (IntAct/BioGRID) [PMID 26496610]; CHMP4C (BioGRID) [PMID 31586073]; CLK2 (BioGRID) [PMID 33961781]; CLK3 (BioGRID) [PMID 33961781]; COPS5 (IntAct/BioGRID) [PMID 21145461]; CRBN (BioGRID) [PMID 26990986]; CRNKL1 (BioGRID) [PMID 33961781]; CUL1 (IntAct/BioGRID) [PMID 21145461]; CUL2 (IntAct/BioGRID) [PMID 21145461].
HNRNPCL1 interacts with CUL3 (IntAct/BioGRID) [PMID 21145461]; CUL4B (IntAct/BioGRID) [PMID 21145461]; CUL5 (IntAct/BioGRID) [PMID 21145461]; CWF19L2 (BioGRID) [PMID 33961781]; DDX41 (IntAct) [PMID 25920683]; DNAJC17 (BioGRID) [PMID 33961781]; DND1 (BioGRID) [PMID 33961781]; DYRK2 (IntAct) [PMID 32707033]; EIF2AK2 (IntAct/BioGRID) [PMID 21903422]; ELAVL2 (IntAct/BioGRID) [PMID 28514442, 33961781]; ESR2 (IntAct) [PMID 21182203]; ESS2 (BioGRID) [PMID 33961781]; FAM118B (BioGRID) [PMID 33961781]; FAM120A (BioGRID) [PMID 33961781]; FANCD2 (BioGRID) [PMID 31180492]; FGR (IntAct/BioGRID) [PMID 31980649]; FUS (IntAct/BioGRID) [PMID 27460707, 29884807]; FYTTD1 (BioGRID) [PMID 33961781]; GNG10 (BioGRID) [PMID 33961781]; H1-1 (BioGRID) [PMID 33961781]; H1-2 (BioGRID) [PMID 33961781]; H2BC17 (BioGRID) [PMID 33961781]; H2BC5 (BioGRID) [PMID 33961781]; HCK (IntAct/BioGRID) [PMID 31980649]; HEXIM1 (BioGRID) [PMID 29845934].
HNRNPCL1 interacts with HEY1 (BioGRID) [PMID 33961781]; HMCES (BioGRID) [PMID 33961781]; HNRNPC (IntAct/BioGRID) [PMID 22939629, 32296183, 33961781]; HNRNPCL2 (IntAct/BioGRID) [PMID 32296183, 33961781]; HNRNPD (IntAct/BioGRID) [PMID 26496610]; HNRNPUL2 (BioGRID) [PMID 22939629, 33961781]; HSF1 (BioGRID) [PMID 36339263]; ISY1 (BioGRID) [PMID 33961781]; JUN (IntAct) [PMID 25609649]; KPNA3 (BioGRID) [PMID 33961781]; KPNA4 (BioGRID) [PMID 33961781]; LARP1 (BioGRID) [PMID 33961781]; LARP1B (BioGRID) [PMID 33961781]; LARP4B (BioGRID) [PMID 33961781]; LARP7 (BioGRID) [PMID 29845934]; MAP1LC3A (IntAct) [PMID 20562859]; MAP1LC3B (IntAct) [PMID 20562859]; MATR3 (BioGRID) [PMID 29511296]; MCM5 (BioGRID) [PMID 25963833]; MEPCE (BioGRID) [PMID 29845934]; METTL3 (IntAct/BioGRID) [PMID 29507755]; MKRN1 (BioGRID) [PMID 33961781]; MKRN2 (BioGRID) [PMID 33961781]; MOV10 (BioGRID) [PMID 33961781]; MRPL13 (BioGRID) [PMID 33961781].
HNRNPCL1 interacts with MSI1 (BioGRID) [PMID 33961781]; MTERF3 (BioGRID) [PMID 33961781]; MYLK2 (IntAct/BioGRID) [PMID 31980649]; NCBP1 (BioGRID) [PMID 33961781]; NCBP3 (BioGRID) [PMID 33961781]; NGRN (BioGRID) [PMID 33961781]; NHLRC1 (BioGRID) [PMID 33961781]; NKAPD1 (IntAct/BioGRID) [PMID 28514442, 33961781]; NOLC1 (BioGRID) [PMID 35831314]; PABPC4L (BioGRID) [PMID 33961781]; PABPC5 (BioGRID) [PMID 33961781]; PAIP1 (BioGRID) [PMID 33961781]; PAIP2B (BioGRID) [PMID 33961781]; PHAX (BioGRID) [PMID 33961781]; PIAS2 (IntAct/BioGRID) [PMID 32296183]; PIM3 (IntAct/BioGRID) [PMID 32707033]; PPHLN1 (BioGRID) [PMID 33961781]; PPIE (BioGRID) [PMID 33961781]; PPIG (BioGRID) [PMID 33961781]; PRDX3 (BioGRID) [PMID 33961781]; PRKACG (BioGRID) [PMID 33961781]; PRKN (BioGRID) [PMID 24244333]; PRKRA (BioGRID) [PMID 33961781]; PRPF38A (BioGRID) [PMID 33961781]; PRR3 (BioGRID) [PMID 33961781].
HNRNPCL1 interacts with PRR5 (BioGRID) [PMID 33961781]; PTCD1 (BioGRID) [PMID 33961781]; PTK6 (IntAct/BioGRID) [PMID 31980649]; PUM2 (BioGRID) [PMID 33961781]; QKI (BioGRID) [PMID 33961781]; RAB5A (IntAct/BioGRID) [PMID 31980649]; RAC2 (BioGRID) [PMID 33961781]; RAD54L2 (IntAct/BioGRID) [PMID 32296183]; RALY (IntAct/BioGRID) [PMID 32296183, 33961781]; RALYL (IntAct/BioGRID) [PMID 32296183]; RBM22 (BioGRID) [PMID 33961781]; RBMXL1 (BioGRID) [PMID 33961781]; RELT (BioGRID) [PMID 33961781]; RNF4 (IntAct/BioGRID) [PMID 32296183]; RPA1 (BioGRID) [PMID 24332808]; RPA2 (BioGRID) [PMID 24332808]; RPA3 (BioGRID) [PMID 24332808]; RPL36AL (BioGRID) [PMID 33961781]; SCAF1 (BioGRID) [PMID 33961781]; SH3BGRL (IntAct/BioGRID) [PMID 31980649]; SHMT1 (BioGRID) [PMID 33961781]; SNRPA1 (BioGRID) [PMID 33961781]; SNW1 (BioGRID) [PMID 33961781]; SREK1 (BioGRID) [PMID 14559993]; SRPK2 (IntAct/BioGRID) [PMID 23602568].
HNRNPCL1 interacts with SRSF10 (BioGRID) [PMID 33961781]; ST8SIA2 (BioGRID) [PMID 33961781]; STAU2 (BioGRID) [PMID 33961781]; SUPV3L1 (BioGRID) [PMID 33961781]; TAF15 (BioGRID) [PMID 29884807]; TFCP2 (BioGRID) [PMID 31501420]; TFG (IntAct/BioGRID) [PMID 26186194, 28514442]; THRAP3 (BioGRID) [PMID 33961781]; TP63 (IntAct/BioGRID) [PMID 20085233]; TRA2A (BioGRID) [PMID 33961781]; TRIM25 (IntAct) [PMID 28169297]; TRPV5 (BioGRID) [PMID 33961781]; UBE2I (BioGRID) [PMID 32296183, 34133714]; ULK1 (IntAct/BioGRID) [PMID 32707033]; UPF1 (BioGRID) [PMID 33961781]; VCL (BioGRID) [PMID 34079125]; WTAP (IntAct/BioGRID) [PMID 29507755]; WWOX (BioGRID) [PMID 24550385]; XAB2 (BioGRID) [PMID 33961781]; XPA (BioGRID) [PMID 33961781]; YAP1 (BioGRID) [PMID 31501420]; YARS2 (BioGRID) [PMID 33961781]; YBX1 (IntAct/BioGRID) [PMID 22118625, 33961781]; YES1 (IntAct/BioGRID) [PMID 31980649]; YTHDC1 (BioGRID) [PMID 33961781].
HNRNPCL1 interacts with YWHAG (IntAct) [PMID 17353931]; ZC3H10 (BioGRID) [PMID 33961781]; ZC3H11A (BioGRID) [PMID 33961781]; ZC3H14 (BioGRID) [PMID 33961781]; ZCCHC3 (BioGRID) [PMID 33961781]; ZFC3H1 (IntAct/BioGRID) [PMID 28514442, 33961781]; ZFR (BioGRID) [PMID 33961781].